Organism: Homo sapiens
Source: Harmonizome dataset GO Biological Process Annotations 2025
Set type: biological process
Association: gene-biological process associations from curated gene annotations
Measurement: association by literature curation

Genes (49):
- ABCD1 (ATP binding cassette subfamily D member 1)
- ABCD2 (ATP binding cassette subfamily D member 2)
- ABCD3 (ATP binding cassette subfamily D member 3)
- ABCD4 (ATP binding cassette subfamily D member 4)
- ACAA1 (acetyl-CoA acyltransferase 1)
- ACAA2 (acetyl-CoA acyltransferase 2)
- ACAD10 (acyl-CoA dehydrogenase family member 10)
- ACAD11 (acyl-CoA dehydrogenase family member 11)
- ACADL (acyl-CoA dehydrogenase long chain)
- ACADM (acyl-CoA dehydrogenase medium chain)
- ACADS (acyl-CoA dehydrogenase short chain)
- ACADVL (acyl-CoA dehydrogenase very long chain)
- ACOT8 (acyl-CoA thioesterase 8)
- ACOX1 (acyl-CoA oxidase 1)
- ACOX2 (acyl-CoA oxidase 2)
- ACOX3 (acyl-CoA oxidase 3, pristanoyl)
- ACOXL (acyl-CoA oxidase like)
- ADIPOQ (adiponectin, C1Q and collagen domain containing)
- AMACR (alpha-methylacyl-CoA racemase)
- AUH (AU RNA binding methylglutaconyl-CoA hydratase)
- BDH2 (3-hydroxybutyrate dehydrogenase 2)
- CPT2 (carnitine palmitoyltransferase 2)
- CRAT (carnitine O-acetyltransferase)
- CROT (carnitine O-octanoyltransferase)
- DECR1 (2,4-dienoyl-CoA reductase 1)
- DECR2 (2,4-dienoyl-CoA reductase 2)
- ECHDC1 (ethylmalonyl-CoA decarboxylase 1)
- ECHDC2 (enoyl-CoA hydratase domain containing 2)
- ECHS1 (enoyl-CoA hydratase, short chain 1)
- ECI1 (enoyl-CoA delta isomerase 1)
- ECI2 (enoyl-CoA delta isomerase 2)
- EHHADH (enoyl-CoA hydratase and 3-hydroxyacyl CoA dehydrogenase)
- ETFA (electron transfer flavoprotein subunit alpha)
- ETFB (electron transfer flavoprotein subunit beta)
- ETFDH (electron transfer flavoprotein dehydrogenase)
- GCDH (glutaryl-CoA dehydrogenase)
- HADH (hydroxyacyl-CoA dehydrogenase)
- HADHA (hydroxyacyl-CoA dehydrogenase trifunctional multienzyme complex subunit alpha)
- HADHB (hydroxyacyl-CoA dehydrogenase trifunctional multienzyme complex subunit beta)
- HSD17B10 (hydroxysteroid 17-beta dehydrogenase 10)
- HSD17B4 (hydroxysteroid 17-beta dehydrogenase 4)
- IVD (isovaleryl-CoA dehydrogenase)
- MCAT (malonyl-CoA-acyl carrier protein transacylase)
- MTLN (mitoregulin)
- PEX2 (peroxisomal biogenesis factor 2)
- PPARD (peroxisome proliferator activated receptor delta)
- SLC25A17 (solute carrier family 25 member 17)
- SLC27A2 (solute carrier family 27 member 2)
- SYCP2 (synaptonemal complex protein 2)

Set: fatty acid beta-oxidation
A fatty acid oxidation process that results in the complete oxidation of a long-chain fatty acid. Fatty acid beta-oxidation begins with the addition of coenzyme A to a fatty acid, and occurs by successive cycles of reactions during each of which the fatty acid is shortened by a two-carbon fragment removed as acetyl coenzyme A; the cycle continues until only two or three carbons remain (as acetyl-CoA or propionyl-CoA respectively). (Gene Ontology, GO_0006635)
Link: http://amigo.geneontology.org/amigo/term/GO:0006635
